ternary
Homo sapiens, Harmonizome dataset GeneRIF Biological Term Annotations

Set type: biological term
Association: gene-biological term associations from literature-supported statements describing functions of genes
Measurement: association by literature curation

Genes (275):
BMP2, ATM, TGFB1, MMP3, BMPR1A, F11R, IGF1R, CUL5, IFNAR1, MMP14, POLR2A, CRK, MSN, GAB1, GRB2, CCNB1, CD4, LINGO1, TNNC1, PARD3B, OPRD1, EIF2S1, PIAS1, CSPP1, CSF2RA,
CANX, U2AF1, RN7SL1, ETS1, NHERF1, CREBBP, ADAM12, RPA1, ELK4, F9, MSH6, RN7SK, GDF5, S100A10, CETP, BRCA2, ADH5, CHMP1B, MAPK8, SMAD2, F2RL1, ACVR2A, CHM, UBE2A, CPA1,
SMAD4, F7, DCAF1, PNKP, PDZK1, FANCD2, ASB9, OGT, DLG4, CD9, RPGRIP1L, RPS7, TP53, MSH2, CTNNA1, SRF, TP53BP2, TRPC1, SYMPK, RARA, PTH1R, NFKB2, RAVER1, HCCS, ELOC,
MAPK3, SOS1, GALK2, ITGB1, TNNI3, RANGAP1, EIF1, RELA, AKR1D1, DRD1, JUN, POU2F1, EPB41, HSD17B1, FBLN5, DHPS, ITGA5, IST1, IGFBP3, IGFBP5, DYNLL1, MAP2K4, CDKN1B, SNRNP70, SOCS2,
ABL1, ELOB, REV3L, FBN2, PLTP, VCAN, RAD1, WDR48, GABPB1, SELL, MGMT, IL10, FANCE, ADRB2, SLBP, PHB1, MED28, FCER1G, NOTCH1, FGF2, KHK, NLK, PROCR, ERI1, NOS2,
STIM1, CD8A, NOS3, CALY, PCNA, ARRB2, PLK1, RAD23A, UBE2I, SSU72, VAV2, CRACR2A, HDAC1, GH1, U2AF2, HUS1, KMT2A, AKR1C2, UBE2B, ALG2, SYK, APP, TERF1, TDG, BCL2,
POLB, MAPK1, F10, PLCB3, F2R, RAD18, PDPK1, IGF1, ADARB1, ORAI1, RANBP1, CD1C, HAPLN1, IFNAR2, HNRNPA1, KPNA2, TBCE, ANXA2, AURKA, FGFR2, MAP2K1, LCK, NOSTRIN, MDM2, STMN1,
HJV, LBP, SOX2, IL18R1, USP12, WDR5, ERCC4, USP1, BLVRA, DHFR, TMPRSS6, FANCC, MAZ, PDIA3, ALB, KAT5, YWHAZ, CTNNBIP1, SST, PSMD4, RAD9A, SAMHD1, BCL3, SNAI1, PDCD6IP,
NFKB1, TOP1, VCL, ATAT1, RAB11A, IL2RA, CFLAR, TAOK2, FLNA, MAP2K2, FGFR1, F3, PPARA, TLR1, SRP19, ITGB3, REV1, APEX1, TLR2, SH2D1A, NUCLEOLIN, YY1, PAH, BAP1, NEO1,
SRP54, EIF3J, PAX5, IKBKG, TNFRSF8, FOS, HCFC1, TAPBP, FEN1, PPARD, SORT1, APBB1, CD14, ESR1, ELK1, ERCC1, PXN, IFNW1, ANOS1, PLAT, HOXB1, TNFRSF19, IL10RB, HMGCL, GHR,
CHEK1, IFNA2, NDP, NFKBIA, FBN1, CAV1, WARS1, GALK1, AR, RAN, KIF11, MAD2L2, CALCOCO2, TRIM33, EFEMP2, EZR, ZEB1, PRKCD, ELN, F8, TERT, DYNC1LI1, TNFAIP6, SMARCA4, RAD52
